outer medullary interstitium
Mus musculus, Alliance of Genome Resources curated wild-type expression

Identifier: EMAPA:28337
Parent terms: part of outer renal medulla; part of renal interstitium
Child terms with annotated genes: outer medullary fibroblast (14); resident macrophage of the outer medulla (1)
Aspect: anatomical structure

Genes expressed here (67):
- Lilrb4a (leukocyte immunoglobulin-like receptor, subfamily B, member 4A): (TS28, RNA in situ)
- Emilin1 (elastin microfibril interfacer 1): (TS26, RNA in situ)
- Nfat5 (nuclear factor of activated T cells 5): (TS26, RNA in situ)
- Sema3c (sema domain, immunoglobulin domain (Ig), short basic domain, secreted, (semaphorin) 3C): (TS26, RNA in situ)
- Cdkn1c (cyclin dependent kinase inhibitor 1C): (TS26, RNA in situ)
- Aadat (aminoadipate aminotransferase): (TS26, RNA in situ)
- Ccnd2 (cyclin D2): (TS26, RNA in situ)
- Crym (crystallin, mu): (TS25, RNA in situ); (TS27, RNA in situ); 1 more
- Zfp536 (zinc finger protein 536): (TS26, RNA in situ)
- Ptch1 (patched 1): (TS28, RNA in situ); (TS27, RNA in situ)
- Cyp7b1 (cytochrome P450, family 7, subfamily b, polypeptide 1): (TS26, RNA in situ)
- Tjp1 (tight junction protein 1): (TS26, RNA in situ)
- Mafb (MAF bZIP transcription factor B): (TS27, RNA in situ)
- Bmp2 (bone morphogenetic protein 2): (TS26, RNA in situ)
- Prokr1 (prokineticin receptor 1): (TS28, RNA in situ)
- Wt1 (WT1 transcription factor): (TS27, RNA in situ)
- Wnt11 (WNT family member 11): (TS26, RNA in situ); (TS27, RNA in situ)
- Gsn (gelsolin): (TS28, RNA in situ)
- Cxxc4 (CXXC finger 4): (TS26, RNA in situ)
- Penk (preproenkephalin): (TS26, RNA in situ)
- Extl3 (exostosin-like glycosyltransferase 3): (TS26, RNA in situ)
- Dkk1 (dickkopf WNT signaling pathway inhibitor 1): (TS26, RNA in situ)
- Arc (activity regulated cytoskeletal-associated protein): (TS28, RNA in situ); (TS26, RNA in situ)
- Cpt1c (carnitine palmitoyltransferase 1c): (TS26, RNA in situ)
- Kpna2 (karyopherin subunit alpha 2): (TS28, RNA in situ)
- Pdgfra (platelet derived growth factor receptor, alpha polypeptide): (TS26, RNA in situ); (TS28, RNA in situ)
- Gna14 (guanine nucleotide binding protein, alpha 14): (TS26, RNA in situ)
- Rarb (retinoic acid receptor, beta): (TS28, RNA in situ); (TS26, RNA in situ)
- Chrnb2 (cholinergic receptor nicotinic beta 2 subunit): (TS26, RNA in situ)
- Gucy1a1 (guanylate cyclase 1, soluble, alpha 1): (TS26, RNA in situ)
- Sema5a (sema domain, seven thrombospondin repeats (type 1 and type 1-like), transmembrane domain (TM) and short cytoplasmic domain, (semaphorin) 5A): (TS26, RNA in situ)
- Ctnna1 (catenin alpha 1): (TS26, RNA in situ)
- Wnt4 (WNT family member 4): (TS25, RNA in situ); (TS28, RNA in situ); 1 more
- Olfml3 (olfactomedin-like 3): (TS28, RNA in situ); (TS26, RNA in situ)
- Cfh (complement component factor h): (TS28, RNA in situ); (TS26, RNA in situ)
- Fyn (Fyn proto-oncogene, Src family tyrosine kinase): (TS26, RNA in situ)
- Ccnd1 (cyclin D1): (TS26, RNA in situ)
- Chst2 (carbohydrate sulfotransferase 2): (TS26, RNA in situ)
- Plat (plasminogen activator, tissue): (TS26, RNA in situ); (TS28, RNA in situ)
- Bmp4 (bone morphogenetic protein 4): (TS26, RNA in situ)
- Dcn (decorin): (TS28, RNA in situ); (TS26, RNA in situ)
- Slit2 (slit guidance ligand 2): (TS26, RNA in situ)
- Mdk (midkine): (TS26, RNA in situ)
- Col4a1 (collagen, type IV, alpha 1): (TS26, RNA in situ)
- Anp32b (acidic nuclear phosphoprotein 32 family member B): (TS26, RNA in situ)
- Fblim1 (filamin binding LIM protein 1): (TS27, RNA in situ)
- Tmod3 (tropomodulin 3): (TS26, RNA in situ)
- Fgf1 (fibroblast growth factor 1): (TS26, RNA in situ)
- Kcnd2 (potassium voltage-gated channel, Shal-related family, member 2): (TS26, RNA in situ)
- Vim (vimentin): (TS26, RNA in situ)
- Mecom (MDS1 and EVI1 complex locus): (TS27, RNA in situ)
- Pla2g4a (phospholipase A2, group IVA (cytosolic, calcium-dependent)): (TS26, RNA in situ)
- Cdh11 (cadherin 11): (TS26, RNA in situ)
- Slc1a1 (solute carrier family 1 (neuronal/epithelial high affinity glutamate transporter, system Xag), member 1): (TS26, RNA in situ)
- Fgfr2 (fibroblast growth factor receptor 2): (TS26, RNA in situ)
- Zeb2 (zinc finger E-box binding homeobox 2): (TS26, RNA in situ)
- Plekha5 (pleckstrin homology domain containing A5): (TS26, RNA in situ)
- Ifit1 (interferon-induced protein with tetratricopeptide repeats 1): (TS28, RNA in situ); (TS26, RNA in situ)
- Mgp (matrix Gla protein): (TS28, RNA in situ)
- Csrp1 (cysteine and glycine-rich protein 1): (TS26, RNA in situ)
- Id3 (inhibitor of DNA binding 3): (TS26, RNA in situ); (TS28, RNA in situ)
- Rassf9 (Ras association (RalGDS/AF-6) domain family (N-terminal) member 9): (TS26, RNA in situ)
- Cxcl12 (C-X-C motif chemokine ligand 12): (TS28, RNA in situ); (TS26, RNA in situ)
- Sfi1 (Sfi1 homolog, spindle assembly associated (yeast)): (TS26, RNA in situ)
- Lef1 (lymphoid enhancer binding factor 1): (TS26, RNA in situ)
- Actc1 (actin, alpha, cardiac muscle 1): (TS26, RNA in situ)
- Sema3a (sema domain, immunoglobulin domain (Ig), short basic domain, secreted, (semaphorin) 3A): (TS26, RNA in situ)

Further genes annotated to more specific terms (1):
- Col6a1 (collagen, type VI, alpha 1)
